GOBP_POSITIVE_REGULATION_OF_DEPHOSPHORYLATION
Mus musculus, MSigDB 2026.2.Mm, GO biological process

positive regulation of dephosphorylation

Exact source: GO:0035306

Members (10):
- Rgn (regucalcin)
- Itga2 (integrin alpha 2)
- Rpl5 (ribosomal protein L5)
- Mtmr9 (myotubularin related protein 9)
- Adora1 (adenosine A1 receptor)
- Smad3 (SMAD family member 3)
- Bmp2 (bone morphogenetic protein 2)
- Igbp1 (immunoglobulin (CD79A) binding protein 1)
- Chp2 (calcineurin-like EF hand protein 2)
- Src (src proto-oncogene, non-receptor tyrosine kinase)
